# Nuclear receptor binding protein family (NRBP)

Organism: Homo sapiens
Source: HGNC gene groups

Nuclear receptor-binding proteins (NRBP1 and NRBP2) are evolutionarily conserved pseudokinases that can act as regulators of L1 retrotransposition. References: PMID:40645931.

Members (2):
- NRBP1 (nuclear receptor binding protein 1)
- NRBP2 (nuclear receptor binding protein 2)

Identifier: HGNC group 3705
